# Machado-Joseph Disease

Organism: Homo sapiens
Source: DisGeNET, all sources
Class: Disease or Syndrome

Score 0.3 or more (1):
ATXN3

Score 0.1 to 0.3 (6):
SLC18A2 TH CACNA1A LY6E ATXN1 ATXN2

Score below 0.1, mostly text-mined (128):
HTT, ATXN7, FXN, BECN1, APOE, VCP, AR, ATN1, DNAJB1, TP53, CA8, CAST, FUS, GFAP, HSPB1, HSPB2, IL1RN, NFE2L2, ATXN8OS, SLC6A3, SNCA, SOD1, TBP, TK2, TPO,
TTR, CUL1, HSPB3, PNKP, BEAN1, DNAJB1P1, SERPINA3, ASIC1, ACP1, ARSB, ATM, AVP, BAX, CA11, CDK5, CREB1, CREBBP, CST3, CTRL, DMPK, DNMT3A, TOR1A, EFNA3, EIF4G2, ELAVL3,
GABPA, GSTM2, HCRT, HMBS, HSPA4, HSP90AA1, IGFALS, IL6, IRF1, IVL, KPNA3, LAMP2, KITLG, FOXO4, MMP2, MSI1, MT-ND1, MT-ND4, NEFL, NPY, PAH, PDYN, PLA2G1B, PLA2G2A, POU2F2,
PSMD2, PTPN13, RAB1A, RANGAP1, RORA, SKP1, SLC2A1, SLC22A2, SOD2, SPTBN2, TAF4, TDO2, TNF, HSP90B2P, UBB, PLA2G6, ATG12, MSC, SNAP29, PICK1, OPTN, TSHZ1, CFDP1, GABARAP, TARDBP,
HSPBP1, ATXN10, PLEKHG4, HSPB8, BBC3, FLVCR1, DNMT3L, UBQLN2, GEMIN4, RMDN1, RMDN3, FBXW7, SYBU, TWNK, AICDA, PPP1R1B, RPPH1, ATG16L2, ACY3, TNFRSF13C, PDIK1L, RMDN2, ZUP1, FBXO33, TMC3,
MIR370, MIR494, MIR543

UMLS: C0024408
